positive regulation of kinase activity (GO:0033674)
Caenorhabditis elegans, WormEnrichr library GO Biological Process 2018

Set type: genes annotated to a Gene Ontology biological process

Genes (38):
B0252.1, cam-1, ckk-1, daf-15, daf-2, egl-15, F09A5.2, F09G2.1, F11E6.8, F59F5.3, flor-1, icp-1, kin-15, kin-16, kin-23, kin-30, kin-36, kin-9, let-23, lin-18, old-1, old-2, R09D1.12, R09D1.13, scd-2,
shc-1, svh-2, tap-1, tlk-1, vab-1, vacl-14, ver-1, ver-3, ver-4, W03A5.1, W04G5.10, wrm-1, Y50D4B.6
